Organism: Gallus gallus
Source: miRDB v6.0
Method: targets predicted by MirTarget, scored from 50 to 100; a score above 80 is most likely real

Predicted targets, score 80 to 90 (4):
FAM32A, FLRT3, TP53INP1, ZIC4

Predicted targets, score 90 to 100 (1):
LOC107049580

Transcript models since retired from RefSeq, score 80 or more (2):
XM_004934926, XM_015297713

microRNA: gga-miR-12207-5p
